# Proteins Involved in Presbycusis

Organism: Homo sapiens
Source: Enrichr library Elsevier Pathway Collection
Set type: genes taking part in a curated pathway
Resource: http://www.transgene.ru/disease-pathways/

Genes (45):
ACTG1, ADK, APOE, AQP4, BAK1, BCL2, BDNF, C1QA, CACNA1D, CAT, CCR3, CDH23, CYGB, ESR2, ESRRG, FBXO2, GJB2, GPX1, GRIN1, GSDME, HPN, HTR2B, IDH2, ISL1, KCNQ4,
MCL1, MSRB3, MYO15A, MYO6, NFE2L2, P2RX2, PCDH15, PDCD5, POLG, PRKCG, RET, SIRT3, SLC12A2, SLC17A8, SOD1, TECTA, TFF3, TNF, TXNIP, XIAP
